# negative regulation of phenotypic switching

Organism: Gallus gallus
Source: Gene Ontology annotations
Aspect: biological process
Evidence codes: IEA electronic annotation

Any process that stops, prevents or reduces the frequency, rate or extent of phenotypic switching.

Genes annotated directly (1):
- DNMT1 (DNA methyltransferase 1): involved in, IEA

Identifier: GO:1900240
Synonyms: down regulation of phenotypic switching; down-regulation of phenotypic switching; downregulation of phenotypic switching
Parent terms: is a negative regulation of cellular process; is a regulation of phenotypic switching
Regulates: negatively regulates phenotypic switching
